positive regulation of intestinal epithelial structure maintenance (GO:0060731)
Homo sapiens, miEAA, GO Annotations indirect mature

microRNAs (3):
- hsa-miR-124-3p
- hsa-miR-9-5p
- hsa-miR-148b-3p
